nose development (GO:0043584)
Mus musculus, miEAA, GO Annotations indirect mature

microRNAs (11):
mmu-miR-200c-3p, mmu-let-7b-5p, mmu-miR-9-5p, mmu-miR-297a-5p, mmu-miR-429-3p, mmu-miR-181a-5p, mmu-miR-686, mmu-miR-200b-3p, mmu-miR-340-5p, mmu-miR-425-5p, mmu-miR-30e-5p
